Organism: Saccharomyces cerevisiae S288C
Source: Saccharomyces Genome Database phenotype annotations

Genes whose perturbation gives this phenotype (171):
- ACP1: null, heterozygous diploid, systematic mutation set PMID:24360837
- ALG12: null, heterozygous diploid, systematic mutation set PMID:24360837
- APM2: null, heterozygous diploid, systematic mutation set PMID:24360837
- APM4: null, heterozygous diploid, systematic mutation set PMID:24360837
- ARG81: null, heterozygous diploid, systematic mutation set PMID:24360837
- ARG82: null, homozygous diploid, systematic mutation set PMID:24360837
- ATG39: null, heterozygous diploid, systematic mutation set PMID:24360837
- BBC1: null, heterozygous diploid, systematic mutation set PMID:24360837
- BCK2: null, heterozygous diploid, systematic mutation set PMID:24360837
- BEM2: null, heterozygous diploid, systematic mutation set PMID:24360837
- BUD6: null, heterozygous diploid, systematic mutation set PMID:24360837
- CAP2: null, heterozygous diploid, systematic mutation set PMID:24360837
- CAT5: null, heterozygous diploid, systematic mutation set PMID:24360837
- CCT2 (chaperonin-containing T-complex subunit CCT2): null, heterozygous diploid, systematic mutation set PMID:24360837
- CCT4: null, heterozygous diploid, systematic mutation set PMID:24360837
- CCT5 (chaperonin-containing T-complex subunit CCT5): null, heterozygous diploid, systematic mutation set PMID:24360837
- CCT6 (chaperonin-containing T-complex subunit CCT6): null, heterozygous diploid, systematic mutation set PMID:24360837
- CDC34: null, heterozygous diploid, systematic mutation set PMID:24360837
- CFD1: null, heterozygous diploid, systematic mutation set PMID:24360837
- CKB2: null, homozygous diploid, systematic mutation set PMID:24360837
- COQ11: null, heterozygous diploid, systematic mutation set PMID:24360837
- COQ9: null, heterozygous diploid, systematic mutation set PMID:24360837
- COX11: null, homozygous diploid, systematic mutation set PMID:24360837
- COX5B: null, heterozygous diploid, systematic mutation set PMID:24360837
- CRT10: null, heterozygous diploid, systematic mutation set PMID:24360837
- CTR1: null, heterozygous diploid, systematic mutation set PMID:24360837
- CYR1: null, heterozygous diploid, systematic mutation set PMID:24360837
- DEP1: null, homozygous diploid, systematic mutation set PMID:24360837
- DSS1: null, heterozygous diploid, systematic mutation set PMID:24360837
- DST1 (transcription elongation factor DST1): null, homozygous diploid, systematic mutation set PMID:24360837
- ECM38: null, heterozygous diploid, systematic mutation set PMID:24360837
- EFM2: null, classical genetics PMID:25231983
- EFM3 (protein-lysine N-methyltransferase): null, classical genetics PMID:25231983
- EPS1: null, heterozygous diploid, systematic mutation set PMID:24360837
- EXG1: null, heterozygous diploid, systematic mutation set PMID:24360837
- FYV1: null, homozygous diploid, systematic mutation set PMID:24360837
- FYV12: null, homozygous diploid, systematic mutation set PMID:24360837
- GAL11: null, heterozygous diploid, systematic mutation set PMID:24360837
- GCD10: null, heterozygous diploid, systematic mutation set PMID:24360837
- GDT1: null, heterozygous diploid, systematic mutation set PMID:24360837
- GIN4 (protein kinase GIN4): null, homozygous diploid, systematic mutation set PMID:24360837
- GPB2: null, heterozygous diploid, systematic mutation set PMID:24360837
- GPG1: null, heterozygous diploid, systematic mutation set PMID:24360837
- GPI14: null, heterozygous diploid, systematic mutation set PMID:24360837
- HAP4: null, heterozygous diploid, systematic mutation set PMID:24360837
- HRR25: null, heterozygous diploid, systematic mutation set PMID:24360837
- HRT1: null, heterozygous diploid, systematic mutation set PMID:24360837
- HTB1: null, heterozygous diploid, systematic mutation set PMID:24360837
- IML2: null, heterozygous diploid, systematic mutation set PMID:24360837
- IRA1: null, heterozygous diploid, systematic mutation set PMID:24360837
- IRA2: null, heterozygous diploid, systematic mutation set PMID:24360837
- ISF1: null, heterozygous diploid, systematic mutation set PMID:24360837
- KCS1: null, heterozygous diploid, systematic mutation set PMID:24360837
- MEC3: null, heterozygous diploid, systematic mutation set PMID:24360837
- MGM101: null, homozygous diploid, systematic mutation set PMID:24360837
- MLH1: null, heterozygous diploid, systematic mutation set PMID:24360837
- MLO127: null, heterozygous diploid, systematic mutation set PMID:24360837
- MLS1: null, heterozygous diploid, systematic mutation set PMID:24360837
- MME1: null, heterozygous diploid, systematic mutation set PMID:24360837
- MMS1: null, heterozygous diploid, systematic mutation set PMID:24360837
- MMS22: null, heterozygous diploid, systematic mutation set PMID:24360837
- MPD1: null, heterozygous diploid, systematic mutation set PMID:24360837
- MRC1: null, heterozygous diploid, systematic mutation set PMID:24360837
- MRP20: null, heterozygous diploid, systematic mutation set PMID:24360837
- MRPL15: null, heterozygous diploid, systematic mutation set PMID:24360837
- MRPL17: null, homozygous diploid, systematic mutation set PMID:24360837
- MRPL33: null, homozygous diploid, systematic mutation set PMID:24360837
- MRPL4: null, heterozygous diploid, systematic mutation set PMID:24360837
- MRPL9: null, homozygous diploid, systematic mutation set PMID:24360837
- MRPS35: null, heterozygous diploid, systematic mutation set PMID:24360837
- MSH2 (mismatch repair ATPase MSH2): null, heterozygous diploid, systematic mutation set PMID:24360837
- MSN2: null, heterozygous diploid, systematic mutation set PMID:24360837
- MTG2: null, heterozygous diploid, systematic mutation set PMID:24360837
- NDI1: null, heterozygous diploid, systematic mutation set PMID:24360837
- NPR1: null, homozygous diploid, systematic mutation set PMID:24360837
- NPR3: null, heterozygous diploid, systematic mutation set PMID:24360837
- PCT1: null, heterozygous diploid, systematic mutation set PMID:24360837
- PDA1: null, heterozygous diploid, systematic mutation set PMID:24360837
- PDE2: null, heterozygous diploid, systematic mutation set PMID:24360837
- PET123: null, heterozygous diploid, systematic mutation set PMID:24360837
- PET494: null, homozygous diploid, systematic mutation set PMID:24360837
- PET8: null, homozygous diploid, systematic mutation set PMID:24360837
- PFK26: null, heterozygous diploid, systematic mutation set PMID:24360837
- PHO23: null, heterozygous diploid, systematic mutation set PMID:24360837; null, homozygous diploid, systematic mutation set PMID:24360837
- PLC1: null, homozygous diploid, systematic mutation set PMID:24360837
- POR2 (putative porin POR2): null, heterozygous diploid, systematic mutation set PMID:24360837
- PRI1: null, heterozygous diploid, systematic mutation set PMID:24360837
- PSP2: null, homozygous diploid, systematic mutation set PMID:24360837
- PTP1: null, heterozygous diploid, systematic mutation set PMID:24360837
- PUN1: null, heterozygous diploid, systematic mutation set PMID:24360837
- REH1: null, heterozygous diploid, systematic mutation set PMID:24360837
- RIP1: null, heterozygous diploid, systematic mutation set PMID:24360837
- RKI1: null, heterozygous diploid, systematic mutation set PMID:24360837
- RPB2: null, heterozygous diploid, systematic mutation set PMID:24360837
- RPB9: null, heterozygous diploid, systematic mutation set PMID:24360837
- RPN13: null, heterozygous diploid, systematic mutation set PMID:24360837
- RPS10A: null, heterozygous diploid, systematic mutation set PMID:24360837
- RPS10B (40S ribosomal protein eS10 RPS10B): null, heterozygous diploid, systematic mutation set PMID:24360837; null, homozygous diploid, systematic mutation set PMID:24360837
- RPS11B: null, homozygous diploid, systematic mutation set PMID:24360837
- RPS17B: null, homozygous diploid, systematic mutation set PMID:24360837
- RPS23A: null, homozygous diploid, systematic mutation set PMID:24360837
- RPS24B (40S ribosomal protein eS24 RPS24B): null, heterozygous diploid, systematic mutation set PMID:24360837; null, homozygous diploid, systematic mutation set PMID:24360837
- RPS28A (40S ribosomal protein eS28 RPS28A): null, homozygous diploid, systematic mutation set PMID:24360837
- RPS28B: null, homozygous diploid, systematic mutation set PMID:24360837
- RPS30A: null, homozygous diploid, systematic mutation set PMID:24360837
- RPS30B: null, homozygous diploid, systematic mutation set PMID:24360837
- RRD1: null, heterozygous diploid, systematic mutation set PMID:24360837
- RSF2 (Rsf2p): null, heterozygous diploid, systematic mutation set PMID:24360837
- RSM19: null, homozygous diploid, systematic mutation set PMID:24360837
- RSM24: null, heterozygous diploid, systematic mutation set PMID:24360837
- RSM25: null, heterozygous diploid, systematic mutation set PMID:24360837
- RTT101: null, heterozygous diploid, systematic mutation set PMID:24360837
- RXT2: null, heterozygous diploid, systematic mutation set PMID:24360837
- SAP30: null, homozygous diploid, systematic mutation set PMID:24360837
- SDS3: null, heterozygous diploid, systematic mutation set PMID:24360837
- SEC28: null, heterozygous diploid, systematic mutation set PMID:24360837
- SEC72: null, heterozygous diploid, systematic mutation set PMID:24360837
- SEN34: null, heterozygous diploid, systematic mutation set PMID:24360837
- SIM1: null, heterozygous diploid, systematic mutation set PMID:24360837
- SIN3: null, homozygous diploid, systematic mutation set PMID:24360837
- SKG1: null, heterozygous diploid, systematic mutation set PMID:24360837
- SMU2: null, heterozygous diploid, systematic mutation set PMID:24360837
- SNF4: null, heterozygous diploid, systematic mutation set PMID:24360837
- SNT309: null, heterozygous diploid, systematic mutation set PMID:24360837
- SNU13: null, heterozygous diploid, systematic mutation set PMID:24360837
- SPO22: null, heterozygous diploid, systematic mutation set PMID:24360837
- SSB1: null, heterozygous diploid, systematic mutation set PMID:24360837
- STV1: null, heterozygous diploid, systematic mutation set PMID:24360837
- TAF14: null, heterozygous diploid, systematic mutation set PMID:24360837
- TAF6: null, heterozygous diploid, systematic mutation set PMID:24360837
- TCP1: null, heterozygous diploid, systematic mutation set PMID:24360837
- TED1: null, heterozygous diploid, systematic mutation set PMID:24360837
- TFC1: null, heterozygous diploid, systematic mutation set PMID:24360837
- THS1: null, heterozygous diploid, systematic mutation set PMID:24360837
- TIF1: null, heterozygous diploid, systematic mutation set PMID:24360837; null, homozygous diploid, systematic mutation set PMID:24360837
- TIF2: null, heterozygous diploid, systematic mutation set PMID:24360837
- TIF3: null, heterozygous diploid, systematic mutation set PMID:24360837
- TIF34: null, heterozygous diploid, systematic mutation set PMID:24360837
- TIF4631: null, heterozygous diploid, systematic mutation set PMID:24360837; null, homozygous diploid, systematic mutation set PMID:24360837
- TIF6: null, heterozygous diploid, systematic mutation set PMID:24360837
- TIR3: null, heterozygous diploid, systematic mutation set PMID:24360837
- TMA108: null, heterozygous diploid, systematic mutation set PMID:24360837
- UBC12: null, heterozygous diploid, systematic mutation set PMID:24360837
- UME1: null, heterozygous diploid, systematic mutation set PMID:24360837
- VID28: null, heterozygous diploid, systematic mutation set PMID:24360837
- WSC3: null, heterozygous diploid, systematic mutation set PMID:24360837
- XBP1: null, heterozygous diploid, systematic mutation set PMID:24360837
- YDL032W: null, homozygous diploid, systematic mutation set PMID:24360837
- YDL034W: null, heterozygous diploid, systematic mutation set PMID:24360837
- YDR187C: null, heterozygous diploid, systematic mutation set PMID:24360837
- YER135C: null, heterozygous diploid, systematic mutation set PMID:24360837
- YGL042C: null, homozygous diploid, systematic mutation set PMID:24360837
- YGL072C: null, heterozygous diploid, systematic mutation set PMID:24360837
- YGR054W: null, homozygous diploid, systematic mutation set PMID:24360837
- YGR259C: null, heterozygous diploid, systematic mutation set PMID:24360837
- YIA6: null, heterozygous diploid, systematic mutation set PMID:24360837
- YIL012W: null, heterozygous diploid, systematic mutation set PMID:24360837
- YIL014C-A: null, heterozygous diploid, systematic mutation set PMID:24360837
- YIL032C: null, heterozygous diploid, systematic mutation set PMID:24360837
- YIL055C: null, heterozygous diploid, systematic mutation set PMID:24360837
- YIL165C: null, heterozygous diploid, systematic mutation set PMID:24360837
- YJL009W: null, heterozygous diploid, systematic mutation set PMID:24360837
- YJL015C: null, heterozygous diploid, systematic mutation set PMID:24360837
- YKE4: null, heterozygous diploid, systematic mutation set PMID:24360837
- YLR282C: null, heterozygous diploid, systematic mutation set PMID:24360837
- YLR311C: null, heterozygous diploid, systematic mutation set PMID:24360837
- YML009C-A: null, homozygous diploid, systematic mutation set PMID:24360837
- YML009W-B: null, homozygous diploid, systematic mutation set PMID:24360837
- YOL134C: null, heterozygous diploid, systematic mutation set PMID:24360837
- YPL205C: null, heterozygous diploid, systematic mutation set PMID:24360837
- YSC83: null, heterozygous diploid, systematic mutation set PMID:24360837

Phenotype: resistance to chemicals: decreased (verrucarin A)
Parent terms: is a resistance to chemicals: decreased
